Thermoanaerobacterium sp.: curated Gene Ontology annotations
Source: UniProt-GOA
Evidence codes: IDA direct assay

cellulase activity (molecular function, GO:0008810)
- celDZ1a (Cellulase CelDZ1): enables, IDA PMID:26741138

cellulose catabolic process (biological process, GO:0030245)
- celDZ1a: involved in, IDA PMID:26741138
